YL5084
Homo sapiens, Probes & Drugs

Targets (5):
- MAPK14 (mitogen-activated protein kinase 14): biochemical pActivity 7.82
- PIKFYVE (phosphoinositide kinase, FYVE-type zinc finger containing): biochemical pActivity 5.3
- MAPK8 (mitogen-activated protein kinase 8): inhibitor; biochemical pActivity 5.66; cellular pActivity 5.74
- MAPK9 (mitogen-activated protein kinase 9): inhibitor; biochemical pActivity 7.15; cellular pActivity 6.88
- MAPK10 (mitogen-activated protein kinase 10): biochemical pActivity 7.08; cellular pActivity 7.08
